# estazolam

Organism: Homo sapiens
Source: DSigDB
Evidence: ChEMBL activity

Targets (3):
- BRD3 (bromodomain containing 3)
- BRD4 (bromodomain containing 4)
- CREBBP (CREB binding lysine acetyltransferase)
